Organism: Rattus norvegicus
Source: miEAA, GO Annotations indirect mature

microRNAs (1):
- rno-miR-1-3p

microRNA set: negative regulation of gonadotropin secretion (GO:0032277)
